Organism: Homo sapiens
Source: Harmonizome dataset COMPARTMENTS Curated Protein Localization Evidence Scores 2025
Set type: cellular component
Association: protein-cellular component associations by integrating evidence from manual literature curation
Measurement: association by literature curation

Genes (19):
PSMD9 PSMD7 PSMD14 PSMD8 PSMC3 PSMC4 PSMC5 PSMC1 ADRM1 PSMC2 PSMD2 PSMD3 PSMD1 PSMD6 PSMD4 PSMD12 PSMD13 PSMD11 PSMC6

Gene set: Proteasome regulatory particle
A multisubunit complex, which caps one or both ends of the proteasome core complex. This complex recognizes and unfolds ubiquitinated proteins, and translocates them to the proteasome core complex. (Gene Ontology, GO_0005838)
Link: http://amigo.geneontology.org/amigo/term/GO:0005838
